Organism: Homo sapiens
Source: miEAA, miRTarBase mature

microRNAs (3):
hsa-miR-148b-3p, hsa-miR-132-3p, hsa-miR-1-3p

microRNA set: FAM81A
